response to metal ion
Saccharomyces cerevisiae S288C, Gene Ontology annotations

Any process that results in a change in state or activity of a cell or an organism (in terms of movement, secretion, enzyme production, gene expression, etc.) as a result of a metal ion stimulus.

Identifier: GO:0010038
Synonyms: response to metal
Parent terms: is a response to chemical
Child terms with annotated genes: response to iron ion (5); response to cobalt ion (1); response to cadmium ion (6); response to copper ion (6); response to calcium ion (1); cellular response to metal ion (6); stress response to metal ion (4)
Aspect: biological process
Evidence codes: IDA direct assay; IMP mutant phenotype

Genes annotated directly (5):
- AHP1 (thioredoxin peroxidase AHP1): involved in, IMP PMID:12270680
- CRS5 (pseudo): involved in, IMP PMID:17163970; IMP PMID:7929222
- GET3 (guanine nucleotide exchange factor GET3): involved in, IMP PMID:12680698
- VMR1 (putative ATP-binding cassette multidrug transporter VMR1): involved in, IMP PMID:20846144
- YCF1 (ATP-binding cassette glutathione S-conjugate transporter YCF1): involved in, IDA PMID:10220408; IDA PMID:12755704; IDA PMID:9217966

Further genes annotated to more specific terms (17):
- BOL2 (Bol2p)
- CCC1 (Ccc1p)
- CDC48 (AAA family ATPase CDC48)
- CRZ1 (DNA-binding transcription factor CRZ1)
- CUP1-1 (metallothionein CUP1-1)
- CUP1-2 (metallothionein CUP1-2)
- CUP2 (Cup2p)
- FET3 (ferroxidase FET3)
- FRA1 (aminopeptidase P)
- GSH1 (glutamate--cysteine ligase)
- MET30 (ubiquitin-binding SDF ubiquitin ligase complex subunit MET30)
- MET4 (Met4p)
- MGA2 (Mga2p)
- PCA1 (cation-transporting P-type ATPase PCA1)
- YAP5 (Yap5p)
- YCR102C (uncharacterized protein)
- YFH1 (ferroxidase)
